# retrograde vesicle-mediated transport, Golgi to ER (GO:0006890)

Organism: Caenorhabditis elegans
Source: WormEnrichr library Coexpression Predicted GO Biological Process 2018
Set type: genes predicted for the term from their co-expression with genes already linked to it

Genes (200):
acn-1, aco-1, ain-1, amph-1, apb-1, apg-1, apl-1, apm-1, aqp-2, arf-1, arx-2, arx-6, asd-2, atf-2, bed-3, blmp-1, bre-1, bus-24, bus-4, bus-8, C14B9.2, C14H10.3, C43E11.9, C56E6.2, cap-1,
cdkr-3, ced-10, ceh-16, ceh-20, ceh-34, ceh-89, chil-10, cht-4, chw-1, cni-1, cnt-2, col-76, copa-1, copb-2, copd-1, copg-1, cpt-4, cri-3, csk-1, cst-1, cwn-2, cyn-5, D1005.2, dep-1, dgn-1,
dnj-1, dpy-10, dpy-11, dpy-14, dpy-17, dpy-18, dpy-2, dpy-27, dpy-3, dpy-7, dre-1, drr-2, ech-6, efn-2, egl-44, elof-1, elt-1, emb-30, emc-6, ergi-1, ergi-3, etfa-1, exc-4, F09E5.3, F11A10.6,
F11E6.8, F14B4.1, F30F8.9, F38A1.8, F43B10.1, F57B9.1, fars-3, fce-1, frm-2, gakh-1, garr-1, gex-2, glf-1, gna-1, gsp-1, hlb-1, hlh-14, hmg-1.1, hmg-1.2, hmp-1, hsp-3, hut-1, ife-2, ina-1, isp-1,
K02G10.5, kal-1, laf-1, let-268, let-4, let-60, let-607, let-653, lgl-1, lhpp-1, lin-42, lit-1, mab-31, mboa-1, mig-10, mig-13, mig-2, mig-6, mlc-5, mls-2, mlt-10, mrpl-24, mrps-15, mthf-1, mtrr-1,
nhr-23, nid-1, nsy-4, pars-1, pat-4, pdi-2, pdi-3, peb-1, pfut-1, pha-4, phb-2, phy-2, pmk-3, pph-4.1, pptr-1, ptr-1, ptr-18, ptr-4, pyp-1, qua-1, R03E9.2, rab-11.1, rab-6.2, rab-8, rabr-1,
rer-1, rfgp-2, rgl-1, rho-1, rnf-121, rrc-1, sdn-1, sdpn-1, sec-12, sec-23, sec-61.A, sec-61.B, sec-61.G, sel-11, sgt-1, smp-1, sox-2, spcs-1, spdl-1, spk-1, sqt-2, srf-3, strm-1, sucl-1, sup-37,
sym-2, T04B8.5, tag-196, tbx-2, tfg-1, tlp-1, tmem-208, tsp-14, uba-5, unc-101, unc-112, unc-115, unc-130, unc-5, unc-50, unc-78, unc-83, unc-84, unc-97, vab-23, W09D10.5, W09G3.8, wrt-1, Y82E9BR.14, yars-1
